Phenotype: abnormal compact bone morphology
Species: Mus musculus
Database: Mouse Genome Informatics, Mammalian Phenotype annotations of single-gene genotypes
Description: any structural anomaly of the outer layers of solid, hard bone that covers spongy bone; consists of parallel osteons containing mineral deposits and interstitial lamellae
Identifier: MP:0003797
Synonyms: abnormal cortical bone morphology; abnormal dense bone; abnormal lamellar bone
Parent terms: is a abnormal bone structure
Child terms with annotated genes: abnormal compact bone thickness (125); abnormal compact bone mass (16); abnormal compact bone volume (18); abnormal compact bone area (30); absent compact bone (2); abnormal compact bone lamellar structure (5)

Genes whose perturbation gives this phenotype (50):
- Abcb4 (ATP-binding cassette, sub-family B member 4): Abcb4<tm1Bor>/Abcb4<tm1Bor> PMID:23545228
- Acp2 (acid phosphatase 2, lysosomal): Acp2<tm1Psa>/Acp2<tm1Psa> PMID:9228031
- Amer1 (APC membrane recruitment 1): Amer1<tm1.2Nbar>/Y PMID:21571217
- Cav1 (caveolin 1, caveolae protein): Cav1<tm1Mls>/Cav1<tm1Mls> PMID:17550335
- Chad (chondroadherin): Chad<tm1Gast>/Chad<tm1Gast> PMID:23755099
- Col12a1 (collagen, type XII, alpha 1): Col12a1<tm1Debi>/Col12a1<tm1Debi> PMID:21670218
- Col1a1 (collagen, type I, alpha 1): Col1a1<Mov13>/Col1a1<+> PMID:2402497; Col1a1<M1Jrt>/Col1a1<+> PMID:24443344
- Col1a2 (collagen, type I, alpha 2): Col1a2<oim>/Col1a2<+> PMID:8968022; Col1a2<oim>/Col1a2<oim> PMID:8968022
- Csf1 (colony stimulating factor 1 (macrophage)): Csf1<tm1.2Sabw>/Csf1<tm1.2Sabw> PMID:21958845
- Csf1r (colony stimulating factor 1 receptor): Csf1r<tm1Ers>/Csf1r<tm1Ers> PMID:15312244
- Ctsk (cathepsin K): Ctsk<tm1Mbs>/Ctsk<tm1Mbs> PMID:16753017
- Cyp19a1 (cytochrome P450, family 19, subfamily a, polypeptide 1): Cyp19a1<tm1Toda>/Cyp19a1<tm1Toda> PMID:11162635
- Dmd (dystrophin, muscular dystrophy): Dmd<em1Wehi>/Y PMID:38602028
- Dmp1 (dentin matrix protein 1): Dmp1<tm1.1Mis>/Dmp1<tm1.1Mis> PMID:18257058; Dmp1<tm1Mis>/Dmp1<tm1Mis> PMID:18257058; Dmp1<tm1Mis>/Dmp1<tm1.1Mis> PMID:18257058; 1 more
- Eif2ak3 (eukaryotic translation initiation factor 2 alpha kinase 3): Eif2ak3<tm1Drc>/Eif2ak3<tm1Drc> PMID:11997520
- Enam (enamelin): Enam<abte>/Enam<+> PMID:22813216
- Fgf23 (fibroblast growth factor 23): Fgf23<tm1.1Kew>/Fgf23<tm1.1Kew> PMID:22006328
- Fgfr3 (fibroblast growth factor receptor 3): Fgfr3<tm3.1Llm>/Fgfr3<+> PMID:37345656
- Fig4 (FIG4 phosphoinositide 5-phosphatase): Fig4<plt1>/Fig4<plt1> PMID:23623387
- Fos (Fos proto-oncogene, AP-1 transcription factor subunit): Fos<tm1Wag>/Fos<tm1Wag> PMID:1465144
- Foxn1 (forkhead box N1): Foxn1<nu>/Foxn1<nu> PMID:17202317
- Ghr (growth hormone receptor): Ghr<tm1Jjk>/Ghr<tm1Jjk> PMID:10631109
- Gnptab (N-acetylglucosamine-1-phosphate transferase, alpha and beta subunits): Gnptab<tm1Kkol>/Gnptab<tm1Kkol> PMID:24127423
- Gulp1 (GULP, engulfment adaptor PTB domain containing 1): Gulp1<tm1.2Kimj>/Gulp1<tm1.2Kimj> PMID:36870066
- hydro: hydro/? PMID:24227694
- Ifitm5 (interferon induced transmembrane protein 5): Ifitm5<em1Pmof>/Ifitm5<+> PMID:29174564
- Ighm (immunoglobulin heavy constant mu): Ighm<tm1Cgn>/Ighm<tm1Cgn> PMID:17202317
- Il11 (interleukin 11): Il11<tm1Moto>/Il11<tm1Moto> PMID:36424386
- Irak3 (interleukin-1 receptor-associated kinase 3): Irak3<tm1Flv>/Irak3<tm1Flv> PMID:15809356
- Jak1 (Janus kinase 1): Jak1<M1Mhda>/Jak1<+> PMID:23791841
- Mims1 (mitochondrial inner membrane scaffold 1): Fam210a<tm1b(EUCOMM)Wtsi>/Fam210a<+> PMID:29618611
- Mmp2 (matrix metallopeptidase 2): Mmp2<tm1Ito>/Mmp2<tm1Ito> PMID:17400654
- Notch2 (notch 2): Notch2<tm1.1Ecan>/Notch2<+> PMID:26627824; Notch2<tm2.2Ecan>/Notch2<+> PMID:28592489
- Ostm1 (osteopetrosis associated transmembrane protein 1): Ostm1<om>/Ostm1<om> PMID:23160729
- Pcolce (procollagen C-endopeptidase enhancer protein): Pcolce<tm1Dgr>/Pcolce<tm1Dgr> PMID:16354695
- Phex (phosphate regulating endopeptidase homolog, X-linked): Phex<m1Jrt>/Y PMID:22573557; Phex<Mhdabap024>/Y PMID:29735309
- Phospho1 (phosphatase, orphan 1): Phospho1<m1Jlm>/Phospho1<m1Jlm> PMID:20684022
- Ppard (peroxisome proliferator activator receptor delta): Ppard<tm1Dsvg>/Ppard<tm1Dsvg> PMID:25279796
- Rrm2b (ribonucleotide reductase M2 B (TP53 inducible)): Rrm2b<Gt(OST85254)Lex>/Rrm2b<Gt(OST85254)Lex> PMID:15723268
- Sh3bp2 (SH3-domain binding protein 2): Sh3bp2<tm1Bjro>/Sh3bp2<tm1Bjro> PMID:17218256; Sh3bp2<tm1Bjro>/Sh3bp2<+> PMID:17218256; Sh3bp2<tm1c(KOMP)Wtsi>/Sh3bp2<tm1c(KOMP)Wtsi> PMID:28287403
- Slc4a4 (solute carrier family 4 (anion exchanger), member 4): Slc4a4<tm1.1Slin>/Slc4a4<tm1.1Slin> PMID:21228764
- Sost (sclerostin): Sost<tm1(KOMP)Vlcg>/Sost<tm1(KOMP)Vlcg> PMID:20952383
- Sqstm1 (sequestosome 1): Sqstm1<tm1.1Sral>/Sqstm1<tm1.1Sral> PMID:21515589
- Suco (SUN domain containing ossification factor): Suco<Gt(KST050)Byg>/Suco<Gt(KST050)Byg> PMID:20440000
- Terc (telomerase RNA component): Terc<tm1Rdp>/Terc<tm1Rdp> PMID:24626990
- Thra (thyroid hormone receptor alpha): Thra<tm2Ven>/Thra<tm2Ven> PMID:11731613; Thra<tm2Ven>/Thra<+> PMID:11731613; Thra<tm1Syc>/Thra<+> PMID:16051666
- Tnfrsf11b (tumor necrosis factor receptor superfamily, member 11b (osteoprotegerin)): Tnfrsf11b<tm1Wss>/Tnfrsf11b<tm1Wss> PMID:9573043; Tnfrsf11b<tm1Eac>/Tnfrsf11b<tm1Eac> PMID:11160187
- Tnfsf14 (tumor necrosis factor (ligand) superfamily, member 14): Tnfsf14<tm1Kpf>/Tnfsf14<tm1Kpf> PMID:29178458
- Wwox (WW domain-containing oxidoreductase): Wwox<tm2.1Ria>/Wwox<tm2.1Ria> PMID:23254685
- Zfp467 (zinc finger protein 467): Zfp467<tm1.1(KOMP)Vlcg>/Zfp467<tm1.1(KOMP)Vlcg> PMID:33359894

Further genes annotated to more specific terms (125):
- F2r (coagulation factor II thrombin receptor)
- Tnfrsf11a (tumor necrosis factor receptor superfamily, member 11a, NFKB activator)
- Galnt3 (polypeptide N-acetylgalactosaminyltransferase 3)
- Bmncr (bone marrow associated noncoding RNA)
- Npffr2 (neuropeptide FF receptor 2)
- Spon1 (spondin 1, (f-spondin) extracellular matrix protein)
- Ebf2 (early B cell factor 2)
- Tle4 (transducin-like enhancer of split 4)
- Gata1 (GATA binding protein 1)
- Fgr (FGR proto-oncogene, Src family tyrosine kinase)
- Isg15 (ISG15 ubiquitin-like modifier)
- Vdr (vitamin D (1,25-dihydroxyvitamin D3) receptor)
- Zmpste24 (zinc metallopeptidase, STE24)
- Apoe (apolipoprotein E)
- Gsk3b (glycogen synthase kinase 3 beta)
- Inpp5d (inositol polyphosphate-5-phosphatase D)
- 917M (917M)
- Mir188 (microRNA 188)
- Kl (klotho)
- Slc30a5 (solute carrier family 30 (zinc transporter), member 5)
- Pgr (progesterone receptor)
- Ncor2 (nuclear receptor co-repressor 2)
- Son (Son DNA binding protein)
- Sfrp4 (secreted frizzled-related protein 4)
- Fzd9 (frizzled class receptor 9)
- Ctns (cystinosis, nephropathic)
- Il10 (interleukin 10)
- Clcn7 (chloride channel, voltage-sensitive 7)
- Siglec15 (sialic acid binding Ig-like lectin 15)
- Runx2 (runt related transcription factor 2)
- Irs1 (insulin receptor substrate 1)
- Rab33b (RAB33B, member RAS oncogene family)
- Nos3 (nitric oxide synthase 3, endothelial cell)
- Notum (notum palmitoleoyl-protein carboxylesterase)
- Ifngr1 (interferon gamma receptor 1)
- Fam20c (FAM20C, golgi associated secretory pathway kinase)
- Lrp4 (low density lipoprotein receptor-related protein 4)
- Gulo (gulonolactone (L-) oxidase)
- Vcp (valosin containing protein)
- Clstn3 (calsyntenin 3)
- Clec11a (C-type lectin domain family 11, member a)
- Nfix (nuclear factor I/X)
- Notch3 (notch 3)
- Slc10a7 (solute carrier family 10 (sodium/bile acid cotransporter family), member 7)
- Scube2 (signal peptide, CUB domain, EGF-like 2)
- Nlrp3 (NLR family, pyrin domain containing 3)
- Prdm5 (PR domain containing 5)
- Thrb (thyroid hormone receptor beta)
- Wnt16 (WNT family member 16)
- Frzb (frizzled-related protein)
- Tshr (thyroid stimulating hormone receptor)
- Iapp (islet amyloid polypeptide)
- Runx3 (runt related transcription factor 3)
- Smurf1 (SMAD specific E3 ubiquitin protein ligase 1)
- Samd4 (sterile alpha motif domain containing 4)
- Tnfsf11 (tumor necrosis factor (ligand) superfamily, member 11)
- Bgn (biglycan)
- Ppib (peptidylprolyl isomerase B)
- Gt(ROSA)26Sor (gene trap ROSA 26, Philippe Soriano)
- Ano5 (anoctamin 5)
- Ank (progressive ankylosis)
- Mgp (matrix Gla protein)
- Gsn (gelsolin)
- Postn (periostin, osteoblast specific factor)
- Il6 (interleukin 6)
- Creb3l1 (cAMP responsive element binding protein 3-like 1)
- Cd40lg (CD40 ligand)
- Cldn18 (claudin 18)
- Pls3 (plastin 3 (T-isoform))
- Tcirg1 (T cell, immune regulator 1, ATPase, H+ transporting, lysosomal V0 protein A3)
- Nos2 (nitric oxide synthase 2, inducible)
- Tmem119 (transmembrane protein 119)
- Stat1 (signal transducer and activator of transcription 1)
- Slc39a13 (solute carrier family 39 (metal ion transporter), member 13)
- Ccn3 (cellular communication network factor 3)
- Hivep3 (human immunodeficiency virus type I enhancer binding protein 3)
- Socs2 (suppressor of cytokine signaling 2)
- P3h4 (prolyl 3-hydroxylase family member 4 (non-enzymatic))
- Adipoq (adiponectin, C1Q and collagen domain containing)
- Src (src proto-oncogene, non-receptor tyrosine kinase)
- Kitl (kit ligand)
- Lgals3 (lectin, galactose binding, soluble 3)
- Arhgap1 (Rho GTPase activating protein 1)
- Igf2 (insulin-like growth factor 2)
- Pkd1 (polycystin 1, transient receptor potential channel interacting)
- Tent5a (terminal nucleotidyltransferase 5A)
- Flnb (filamin, beta)
- Pth (parathyroid hormone)
- Ibsp (integrin binding sialoprotein)
- Ager (advanced glycosylation end product-specific receptor)
- Slc24a3 (solute carrier family 24 (sodium/potassium/calcium exchanger), member 3)
- Ankrd11 (ankyrin repeat domain 11)
- Pthlh (parathyroid hormone-like peptide)
- Dll3 (delta like canonical Notch ligand 3)
- Il6st (interleukin 6 signal transducer)
- Nfe2 (nuclear factor, erythroid derived 2)
- Pdia3 (protein disulfide isomerase associated 3)
- Clec2d (C-type lectin domain family 2, member d)
- Col2a1 (collagen, type II, alpha 1)
- Wdr4 (WD repeat domain 4)
- Akr1a1 (aldo-keto reductase family 1, member A1)
- Cd40 (CD40 antigen)
- Gna11 (guanine nucleotide binding protein, alpha 11)
- Klf10 (Kruppel-like transcription factor 10)
- Galc (galactosylceramidase)
- Lmna (lamin A)
- Cnot3 (CCR4-NOT transcription complex, subunit 3)
- P2ry13 (purinergic receptor P2Y, G-protein coupled 13)
- Mstn (myostatin)
- Ezh2 (enhancer of zeste 2 polycomb repressive complex 2 subunit)
- Trpv5 (transient receptor potential cation channel, subfamily V, member 5)
- Snx10 (sorting nexin 10)
- Lrrk1 (leucine-rich repeat kinase 1)
- Gab2 (growth factor receptor bound protein 2-associated protein 2)
- Esr2 (estrogen receptor 2 (beta))
- Cxxc5 (CXXC finger 5)
- Mchr1 (melanin-concentrating hormone receptor 1)
- Lrp5 (low density lipoprotein receptor-related protein 5)
- Ccdc154 (coiled-coil domain containing 154)
- Esr1 (estrogen receptor 1 (alpha))
- Thbs2 (thrombospondin 2)
- Hspg2 (perlecan (heparan sulfate proteoglycan 2))
- Itgb3 (integrin beta 3)
- Pax8 (paired box 8)
- Msx2 (msh homeobox 2)
